# PMC8168470-Table 5.xlsx-Casp-4 GSDMS down-GSE139372-melanoma

Organism: Homo sapiens
Source: Enrichr library Rummagene signatures
Set type: gene sets mined from supplementary tables of open-access papers
Resource: https://rummagene.com/

Labelled down (19):
INHBA, CRKL, CAPG, MMP19, LYN, FKBP5, PTGR1, ROBO1, QPCT, PTGDS, ECM1, ANXA1, ACE, LRP1, MMP2, SCRN1, MSRA, BCAT1, ALDH2

Study: PMC8168470, GSE139372
